Cell type: Neuron, Retina
Species: Homo sapiens
Database: CellMarker 2.0
Cell Ontology: CL:0000540
Papers: Single-Cell RNA Sequencing of hESC-Derived 3D Retinal Organoids Reveals Novel Genes Regulating RPC Commitment in Early Human Retinogenesis. Stem cell reports 2019 (PMID 31543471) | Single-Cell Transcriptomic Comparison of Human Fetal Retina, hPSC-Derived Retinal Organoids, and Long-Term Retinal Cultures. Cell reports 2020 (PMID 32023475) | Identification of cell surface markers and establishment of monolayer differentiation to retinal pigment epithelial cells. Nature communications 2020 (PMID 32231223)
Tissue: Retina
Condition: normal

Marker genes (11):
- AP2A: experiment (PMID 32023475)
- DCX (doublecortin): experiment (PMID 31543471)
- NRCAM (neuronal cell adhesion molecule): experiment (PMID 31543471)
- OTX2 (orthodenticle homeobox 2): experiment (PMID 32023475)
- MAP2 (microtubule associated protein 2): experiment (PMID 32231223)
- SEMA5A (semaphorin 5A): experiment (PMID 31543471)
- DCLK1 (doublecortin like kinase 1): experiment (PMID 31543471)
- POU5F1 (POU class 5 homeobox 1): experiment (PMID 32231223)
- NEFL (neurofilament light chain): experiment (PMID 32023475)
- TUBB3 (tubulin beta 3 class III): experiment (PMID 32231223)
- ONECUT2 (one cut homeobox 2): experiment (PMID 32023475)
